GO term: branched-chain amino acid transmembrane transporter activity
Species: Danio rerio
Database: Gene Ontology annotations
Description: Enables the transfer of branched-chain amino acids from one side of a membrane to the other. Branched-chain amino acids are amino acids with a branched carbon skeleton without rings.
Identifier: GO:0015658
Synonyms: branched-chain aliphatic amino acid transmembrane transporter activity; branched-chain aliphatic amino acid transporter activity
Parent terms: is a carboxylic acid transmembrane transporter activity
Child terms with annotated genes: L-leucine transmembrane transporter activity (1); branched-chain amino acid:sodium symporter activity (1)
Aspect: molecular function
Evidence codes: IEA electronic annotation

Genes annotated directly (1):
- slc25a44a (solute carrier family 25 member 44a): enables, IEA

Further genes annotated to more specific terms (2):
slc38a9, slc6a14
